P2X purinoceptor 7 (P2RX7)
Therapeutic Target Database, clinical trial target

Gene: P2RX7
Synonyms: Purinergic receptor 7; P2Z receptor; P2X7; Adenosine P2X7 receptor; ATP receptor
Class: ATP-gated P2X receptor cation channel
Function: Responsible for ATP-dependent lysis of macrophages through the formation of membrane pores permeable to large molecules. Could function in both fast synaptic transmission and the ATP-mediated lysis of antigen-presenting cells. In the absence of its natural ligand, ATP, functions as a scavenger receptor in the recognition and engulfment of apoptotic cells. Receptor for ATP that acts as a ligand-gated ion channel.

Drugs by highest clinical status
Phase 2/3: CE-224535 (antagonist)
Phase 2: AZD9056 (antagonist); LY3857210
Phase 1/2: BIL010t
Phase 1: EVT 401 (antagonist); SGM-1019 (modulator); GSK1482160 (antagonist); JNJ-55308942 (inhibitor); JNJ-54175446 (antagonist)
Clinical trial: JNJ-479655 (antagonist)
Patented: Triazole derivative 2 (antagonist); Benzamide derivative 13 (antagonist); Isothiazolidine derivative 1 (antagonist); Quinoline derivative 10 (antagonist); PMID27724045-Compound-19 (antagonist); PMID27724045-Compound-17 (antagonist); Fluorophenyl-substituted heterocyclic amide analog 1 (antagonist); Bicyclic heteroaryl amide derivative 2 (antagonist); PMID27724045-Compound-33 (antagonist); PMID27724045-Compound-15 (antagonist); PMID27724045-Compound-14 (antagonist); Fused triazoloamino-phenyl analog 1 (antagonist); Thiazole-fused cycloalkyl carboxamide derivative 1 (antagonist); Isoindole 1,3-dione analog 1 (antagonist); Chlorobenzamide derivative 2 (antagonist); Aminobenzoxazole analog 1 (antagonist); Pyridazinone derivative 1 (antagonist); Benzamide derivative 12 (antagonist); Triazolo-pyrazinone derivative 1 (antagonist); Piperidinone derivative 1 (antagonist); Dihydroisoquinoline carboxamide analog 1 (antagonist); Bicyclic heteroaryl amide derivative 3 (antagonist); Bicyclic heteroaryl amide derivative 1 (antagonist); Piperazine derivative 6 (antagonist); Heterocyclic-fused piperazine derivative 1 (antagonist); Chlorobenzamide derivative 1 (antagonist); PMID27724045-Compound-29 (antagonist); Thiazole derivative 5 (antagonist); Tetrazole derivative 1 (antagonist); Imidazolidine derivative 1 (antagonist); Indole carboxamide derivative 1 (antagonist); Quinoline derivative 12 (antagonist); Quinoline derivative 13 (antagonist); Quinoline derivative 11 (antagonist)
Investigative: AZ11657312 (salt free) (antagonist); AZ11645373 (modulator (allosteric modulator)); STYLISSADINE B (inhibitor); AZ-11657312 (antagonist); STYLISSADINE A (inhibitor); A438079 (antagonist); A839977 (antagonist); AFC-5128 (antagonist); A804598 (antagonist); A-740003 (inhibitor); ISOPPADS (inhibitor); chelerythrine (modulator (allosteric modulator)); decavanadate (antagonist); KN-62 (inhibitor)
